regulation of hematopoietic stem cell proliferation
Mus musculus, Gene Ontology annotations

Any process that modulates the frequency, rate or extent of hematopoietic stem cell proliferation.

Identifier: GO:1902033
Synonyms: regulation of hemopoietic stem cell proliferation
Parent terms: is a regulation of stem cell proliferation
Regulates: regulates hematopoietic stem cell proliferation
Child terms with annotated genes: negative regulation of hematopoietic stem cell proliferation (2); positive regulation of hematopoietic stem cell proliferation (7)
Aspect: biological process
Evidence codes: IDA direct assay; IMP mutant phenotype

Genes annotated directly (3):
- Eif2ak2 (eukaryotic translation initiation factor 2-alpha kinase 2): involved in, IMP PMID:23403623
- Ace (angiotensin I converting enzyme): involved in, IMP PMID:20116413
- Pim1 (Pim1, proto-oncogene, serine/threonine kinase): involved in, IDA PMID:23495171

Further genes annotated to more specific terms (9):
N4bp2l2, Thpo, Kat7, Cxcl1, Pdcd2, Kitl, Irgm1, Tsc22d1, Atxn1l
